Organism: Mus musculus
Source: MSigDB 2026.2.Mm, GO molecular function

Members (17):
- Clstn3 (calsyntenin 3)
- Nlgn2 (neuroligin 2)
- Sytl5 (synaptotagmin-like 5)
- Nlgn1 (neuroligin 1)
- Nlgn4l (neuroligin 4-like)
- Sytl2 (synaptotagmin-like 2)
- Nlgn3 (neuroligin 3)
- Cask (calcium/calmodulin dependent serine protein kinase)
- Lrrtm2 (leucine rich repeat transmembrane neuronal 2)
- Sytl3 (synaptotagmin-like 3)
- Car11
- Cpe (carboxypeptidase E)
- Sytl4 (synaptotagmin-like 4)
- Sdcbp (syndecan binding protein)
- Car10
- Sytl1 (synaptotagmin-like 1)
- Dlg4 (discs large MAGUK scaffold protein 4)

Gene list: GOMF_NEUREXIN_FAMILY_PROTEIN_BINDING
neurexin family protein binding
Exact source: GO:0042043
